Organism: Mus musculus
Source: RegNetwork

Targets (5):
Cers2, Hdac10, Rnf14, Sirt1, Trps1

Regulator: Zfp236 (zinc finger protein 236)
